Phenotype: abnormal sterol distribution
Species: Schizosaccharomyces pombe
Database: PomBase single-locus phenotype annotations
Description: A localization phenotype observed in the vegetative growth phase of the life cycle in which the distribution of sterols in cellular membranes is abnormal.
Identifier: FYPO:0007677
Parent terms: is a abnormal membrane lipid distribution
Child terms with annotated genes: abnormal plasma membrane sterol distribution (13)

Genes whose perturbation gives this phenotype (4):
- erg25 (C-4 methylsterol oxidase): erg25+ (wild_type, Overexpression, microscopy) PMID:31217286
- oca3 (TPR repeat-containing protein Oca3): oca3delta (deletion, Other) PMID:40124504
- osh41 (oxysterol binding protein): osh41delta (deletion, microscopy) PMID:32320462
- osh42 (oxysterol binding protein): osh42delta (deletion, microscopy) PMID:32320462

Further genes annotated to more specific terms (13):
- act1 (actin)
- apl3 (AP-2 adaptor complex subunit Alp3)
- bgs1 (primary septum and spore wall linear 1,3-beta-glucan synthase catalytic subunit Bgs1)
- brr6 (nuclear envelope protein Brr6/Brl1)
- btn1 (battenin CLN3 family protein)
- cdc14 (SIN component Cdc14)
- cfr1 (CHS5-like protein Cfr1)
- css1 (inositol phosphosphingolipid phospholipase C Css1)
- dnf1 (P-type ATPase)
- end4 (clathrin adaptor End4)
- kin1 (MARK/PAR-1 kinase Kin1)
- ltc1 (sterol transfer protein Ltc1)
- myo1 (myosin I myo1)
